microRNA set: MIEF1
Species: Homo sapiens
Database: miEAA, NPInter mature

microRNAs (2):
- hsa-miR-504-5p
- hsa-miR-744-3p
